Organism: Xenopus laevis
Source: Gene Ontology annotations
Aspect: molecular function
Evidence codes: IEA electronic annotation

Genes annotated directly: enables, IEA (4):
nos3.L, nos2.L, nos1.L, nos2.S

GO term: nitric-oxide synthase activity
Catalysis of the reaction: L-arginine + n NADPH + n H+ + m O2 = citrulline + nitric oxide + n NADP+.
Identifier: GO:0004517
Synonyms: nitric oxide synthase activity
Parent terms: is a oxidoreductase activity, acting on paired donors, with incorporation or reduction of molecular oxygen, NAD(P)H as one donor, and incorporation of one atom of oxygen
